Organism: Mus musculus
Source: singleCellBase
Tissue: Muller glia

Markers, PMID 33004674 (2):
- Bhlhe23 (basic helix-loop-helix family, member e23)
- Cabp5 (calcium binding protein 5)

Cell type: Bipolar cells, Muller glia
Papers: Gene regulatory networks controlling vertebrate retinal regeneration
